# WDR11-AS1

Organism: Homo sapiens
Source: Enrichr library lncHUB lncRNA Co-Expression
Set type: genes whose expression correlates most with the named gene across public RNA-seq samples
Resource: https://amp.pharm.mssm.edu/lnchub/

Genes (100):
ADCY2, ADCY8, ADCYAP1R1, AHCYL1, ALDOC, AMER2, APBA2, APC2, ASB3, BAALC, CACNG7, CADM2, CADM4, CASTOR3P, CDH10, CDH20, CLASP2, CLIP3, CTNND2, DAAM2, DCLK2, DENND5A, DNAJC18, DSCAM, DTNA,
FAM107A, FAM168A, FEZ1, FMN2, FRMD5, FRMPD3, FXYD6, GALNT13, GFAP, GPM6A, GPM6B, GPR75, GPRC5B, GRIA3, GRIA4, GRIK4, HEPACAM, HEPN1, IL17D, IQCJ-SCHIP1, IQCK, JAKMIP2, JAM2, KCNA6, KCND2,
KCNJ10, KCNN3, KIF1B, KLHL32, KLRC3, LASP1NB, LIX1, LSAMP, LUZP2, MIR9-1HG, MLC1, MTSS2, MTURN, NCAM1, NDRG2, NKAIN4, NTRK2, OLIG2, OPHN1, P2RY12, PCDH15, PCYT1B, PEA15, PHLPP1, PHYHIPL,
PLEKHB1, PMP2, PPP2R2B, QKI, RAB41, RFTN2, RFX4, RND2, SALL2, SCD5, SCHIP1, SH3GL2, SIRT2, SLC25A26, SLC25A53, SLCO1C1, SNN, SPARCL1, SYT11, THRA, TIMP4, TMOD2, TSC22D4, TTYH1, WASF3
